Organism: Mus musculus
Source: MSigDB 2026.2.Mm, GO molecular function

Members (53):
Akr1d1 Rdh7 Hsd3b6 Srd5a1 Akr1c21 Dhrs1 Hsd17b8 Hsd3b5 Hsd17b12 Hsd3b1 Hsd17b4 Srd5a3 Hsd17b1 Rdh19 Hsd3b2 Sdr42e1 Rdh16f2 Cbr3 Rdh8 Akr1c14 Hsd17b3 Dhrs4 Akr1c19 Hsd3b3 Hsd11b2
Akr1b10 Dhrs7 Akr1b8 Hsd17b10 Hsd17b6 Hsd17b11 Akr1c12 Hsd3b4 Akr1c6 Dhrs11 Akr1c13 Srd5a2 Nsdhl Hsd11b1 Sdr42e2 Hsd3b9 Akr1b7 Hsd17b13 Hsd17b7 Akr1c18 Rdh5 Hsd17b2 Akr1c20 Rdh9 Rdh16
Dhrs9 Rdh1 Akr1cl

Gene list: GOMF_STEROID_DEHYDROGENASE_ACTIVITY
steroid dehydrogenase activity
Exact source: GO:0016229
